Organism: Homo sapiens
Source: Human Phenotype Ontology gene annotations

Genes with this phenotype in their diseases (1):
- APC (APC regulator of Wnt signaling pathway): Familial adenomatous polyposis (ORPHA:733, occasional)

Phenotype: Abnormal cementum morphology
Any structural anomaly of the cementum, which is the mineralized connective tissue covering the dental root. The cementum allows anchoring of the fibers of the periodontal ligament. Cementum is secreted by cementoblasts, which may be, later on, embedded in the cementum. Cementum can be acellular (along the two third coronal portion of the root) and cellular (in the apical and interradicular part of the root).
Identifier: HP:0100717
Synonyms: Abnormality of the cementum
Parent terms: is a Abnormality of dental structure; is a Abnormal odontoid tissue morphology
